Rett syndrome
Homo sapiens, Harmonizome dataset WikiPathways Pathways 2024

A pervasive developmental disease that is a neurological and developmental disorder that mostly occurs in females and is caused_by a mutation on the MECP2 gene on the X chromosome. Infants with Rett syndrome seem to grow and develop normally at first, but then stop developing and even lose skills and abilities. (Human Disease Ontology, DOID_1206)

Link: https://www.wikipathways.org/pathways/WP4312.html
Set type: pathway
Association: protein-pathway associations from curated pathways
Measurement: association by literature curation

Genes (48):
GPS2, TBL1XR1, KCNJ10, ACTL6B, SHANK3, SMC1A, CRK, RHOBTB2, SMARCA2, SYNE2, IMPDH2, CHD4, NCOR1, TRRAP, XAB2, SCN8A, STXBP1, HDAC1, HDAC8, HTT, FOXG1, SMARCA1, TCF4, SCN1A, SRRM3,
BRAF, GRIN2B, TAF1B, HDAC5, MECP2, CECR2, KDM5B, NCOR2, SYNGAP1, HIVEP2, CDKL5, HAP1, EIF2B2, SCN2A, GABBR2, GRIN2A, SATB2, TBL1X, SMARCA4, GABRD, GNAO1, GABRA3, MEF2C
